Factor: TBP (TATA-box binding protein) (part 3 of 9)
Species: Homo sapiens
Database: GTRD 20.06
Method: at least one ChIP-seq meta-cluster of the factor in the promoter, -1000 to +100 bp from the transcription start site

Bound genes, continued:
GBX2, CASC9, USP6NL, KCNAB1, AC002470.1, ENSG00000234177, DDX31, GJC3, UTRN, LRRC41, NBAS, ENSG00000225870, KRTAP21-2, PRSS51, AP5M1, ENSG00000272853, ENSG00000270587, COTL1, G6PD, AZIN2, LRRC47, MCM9, SLC39A14, RNA5SP514, ZDHHC8,
HSD11B1L, SUGP2, RASAL2-AS1, AC001226.1, ZNF2, TGIF1, GNL3, AL133467.2, ACACA, USP38, SLC25A25, NEURL1, TFPT, HIBADH, ATP6V0CP3, BCL9, PPM1E, C5orf58, IFT74, MRRF, ACOT7, PDGFA-DT, CRHR1, MIR5681A, METTL4,
ENSG00000274922, HSBP1, IL34, AC027801.1, HHEX, STAG1, LOC100129344, OR1F2P, NBPF11, ZNF462, PIH1D2, FAM193A, DISP3, SYNPO2, RABEP2, OASL2P, CLCN2, MIR4674, ZNF691, S100A14, ENSG00000278236, HNRNPCP6, WIPF1, RPSA, NBR1,
SKOR1, CSNK1G1, LEPROTL1, LINC02154, H2BC4, ENSG00000283627, EIF3L, GJD2-DT, ADAMTS10, YPEL3, RCCD1, ENSG00000254536, AC007546.1, AC069287.2, ENSG00000283467, GEMIN2, RNU6-362P, COP1, EIF3J, CENPB, QPCTL, XPO4, C4orf36, LINC02756, PRKAB1-AS1,
SALL4, AL450426.1, HPGD, TTC22, HOMER2, TFG, AC011445.2, ZNF429, ZNF655, ZNF343, TEX2, ENSG00000215734, FAM162A, PGAM1P5, PLAC8, ENSG00000229407, CDS2, TIAL1, MIR378D1, CLK3, ENSG00000223646, LINC02540, GREB1L, DROSHA, EME1,
ENSG00000267261, MIR3174, VCPKMT, MAGEL2, ARNT2, ENSG00000280153, SPTBN2, HCLS1, MPO, PLP2, FGFR2, SNHG33, CXCL13, ENSG00000231467, MIR338, ENSG00000227241, PPHLN1, STX16-NPEPL1, ENSG00000279865, SKA3, STARD6, ELF4, ENSG00000279164, TDP1, AC245884.1,
AC010761.6, AC074050.2, RETREG1-AS1, AL591845.1, AC091133.3, FAM86JP, LINC02863, TMEM171, GSTO1, AC025442.1, MRM2, B3GNT2, DLX3, ARHGEF17, LOC100289230, CFAP206, TMEM68, YARS2, TEX22, RPL7AP37, ENSG00000203804, ENSG00000279362, ERBB3, SLC39A4, TBX18,
EDRF1-DT, CLN3, ENDOU, ZNF827, ADAMTS7, MIR4661, TMC5, MZT2B, MIR141, CARD8-AS1, NBPF19, NR1D2, TBC1D29P, ENSG00000199420, SLC66A2, SLC25A29, LINC01016, HLF, FAR2P2, WNT2B, ADSL, FNDC5, SCAND3, CDS1, CPAMD8,
LINC02476, FAM3C, RPS2, SLMAP, NLRP4, EID2B, SLC7A9, AC006435.1, RNA5SP177, RBM27-POU4F3, NCAPH, RNU2-13P, ABLIM1, MAD2L2, ENSG00000248101, AC106789.1, DUBR, GACAT1, CD63, ICMT-DT, IKZF1, RNF216-IT1, TRPT1, PCDH11Y, BICRA,
SULT1A2, ENSG00000280266, AMN1, OAZ1, MAGEB2, OSBP2, ENSG00000258657, RNU6-1160P, NEPRO-AS1, F2R, DXO, ENSG00000237259, ENSG00000279084, ALG10B, BECN1, SMYD5, NUDT14, BORCS5, RNA5SP67, BPGM, UBL7-DT, KCNK13, CASD1, RNU6-1163P, TMEM9,
ZNF548, PRR25, PROB1, CTBP2, CLEC4C, LGR5, P2RY1, VAMP1, PHF14, PRIMPOL, TMEM185A, ZFP36L1, TINAGL1, ENSG00000272617, ENSG00000237137, NCAPG2, DSP, ENSG00000204529, RNU6-1277P, AL604028.1, MARCHF3, ETFB, PNMA6E, AL392023.1, SCIN,
VPS13C, AC243965.2, U47924.2, ZDHHC1, FOXA1, AKT3, AP000777.1, LOC124902062, DAPK1, MTR, LINC00161, Z98752.4, LRP2, CFAP251, RB1, THRSP, CYP2S1, ENSG00000232947, ENSG00000253135, ULK2, LINC00945, AC055736.1, C5orf22, AC009041.4, MRPL41,
AC074237.1, TLR5, TSPYL2, C1orf116, DLG4, NMRK1, ENSG00000256948, IGLV7-46, CPSF2, GRAMD1C, ENSG00000251635, ENSG00000245958, GLIS2, TMEM260, AC114956.1, PRDX2, AC006449.1, ACSL1, RNA5SP215, SELPLG, ENSG00000269107, VPS13B, PPP2R5E, ACOT2, NEIL1,
TSPAN18, ENSG00000224441, SNORD1C, WASH2P, FUT5, SYNGR2, AC005544.2, SLC44A4, MAP9, CDC37, POTEF, TSR1, AL512625.2, SLX9, ULK4, UBE2Z, CEP112, MTND5P11, TP53I11, KIAA1217, SF3A1, AL451007.2, TUT4, AC097724.1, GALNT7,
PGAP3, HNRNPUL2, PMP22, ENSG00000273782, ENSG00000225328, ATP2A2, MIR5684, TTC23, PPP1R1B, LRRN3, ENSG00000233885, SYTL1, ENSG00000181222, ENSG00000232298, TROAP, EAF2, RAD18, ENSG00000238279, MAGEH1, AL162258.2, SLC7A3, KLHL38, SNORD1A, TBKBP1, RFX2,
NPR1, HES3, TK1, RNU6-1337P, TP53INP2, ENSG00000176222, ENSG00000240050, AC091180.3, FAM41C, LINC01446, RN7SL371P, AD000671.3, SIGLEC15, ENSG00000260836, ENSG00000269580, SP8, ZC3H6, KRT18P37, MYH14, SET, CDYL, CRISPLD1, CNDP1, STIL, FBXL17,
IZUMO1R, FAM86KP, RNF2, SMIM29, MRGPRG-AS1, INTS4, RNU6-693P, PLCXD2, HOGA1, SMIM14-DT, RPL18, ENSG00000259854, UGCG, GDA, RNVU1-31, SEPTIN7P11, PSMA4, ARMC8, AL033528.2, FAM221B, AL033504.1, AL445685.1, RALGPS1, ENSG00000223635, USP7-AS1,
TMEM141, LOC124901449, AP001180.2, LY75-CD302, FRAT2, ENSG00000258311, SLC16A5, THSD1, LPIN2, ASIC2, DBR1, KRT77, ENSG00000277013, SLFN11, LOC388248, FAM20A, OGN, TERB1, INPP5B, AC137579.2, RNU6-752P, TRBV17, ENSG00000248347, SUDS3, IFRD1,
AC002101.1, ENSG00000261717, LDLRAD4, H4C4, ADCY9, ZNF185, LOC124904917, ZNF878, YJU2, AC233280.1, CNTROB, COX8A, KCND2, ENSG00000182257, IRS2, MED28, TBCC, ZFX-AS1, CACFD1, PELO-AS1, HNRNPR, ACTN2, NACA2, PHIP, LRRC36,
LSM6, GASK1B-AS1, LINC01098, ITGBL1, WASF2, SEMA3G, AC005520.5, RNA5SP231, MIR3908, NECAP2, ENOPH1, ENSG00000235943, TSPAN31, SLC13A3, TMEM132B, GH2, KCNH3, CD24, LINC02722, MIR4767, LIMA1, LOC124900339, LINC01336, HTR3A, ENTPD4,
CCDC136, PELATON, TMEM191A, ENSG00000279930, MT1G, SUN1, ASS1P7, SYPL1P2, RPL23AP21, ZNF282, LGR6, LINC02002, GPR85, ENSG00000257848, CATIP-AS1, EXOC8, ENSG00000223539, CSF1R, ENSG00000211674, LOC105274304, ENSG00000215006, CD320, MAPKAPK3, LRRC37A3, ENSG00000167459,
KLRG1, CACNG6, MARVELD3, UBE2O, CLEC2D, SGSH, GSK3B-DT, C15orf40, P4HTM, ENSG00000251550, DDX5, ULBP3, RXFP4, RNF144B, AGAP3, SIK2, RN7SL586P, LINC02569, ZMYM5, ENSG00000238049, AK2, UBA3, ENSG00000225398, ZNF599, CCKAR,
A2M-AS1, EIF1P5, AP003119.3, AC080013.5, IGLV2-8, ENSG00000262587, MYO1D-DT, MTARC1, MIR585, AC024619.1, MCM3AP, TPP1, LINC02784, DIPK1B, HBZP1, CORO7-PAM16, NDST2, MIR4713HG, AL513185.1, USH1G, PKD1P6, RNU7-43P, NCCRP1, LDHBP1, THBD,
COMMD4, LINC00869, AHSG, MDGA1, U2SURP, AKR7A2, ENSG00000261054, DKFZP434A062, PINK1, ENSG00000229282, AFF3, RNA5SP130, CAPN13, ENSG00000220204, LIMK1, PPP3CA-DT, POP7, ENSG00000262810, PATL1-DT, AL451042.1, SFPQ, CUL7, PRF1, B3GALT5, CYC1,
HMX3, ARHGAP30, TMEM8B, C12orf56, LRRC57, ENSG00000176654, LIMD2, ITGA7, MAP2K7, RIOK1, USP2, AC006483.2, ATP8B3, CHRNB4, AC092119.2, ALDH4A1, SMPD4, LY75, URGCP-MRPS24, TGFB2, LINC00528, HNRNPF, HEIH, STAU2, ENSG00000234169,
PDZRN3, AL157831.2, LPCAT4, XAB2, ENSG00000265313, UMODL1, PTGR2, TGM2, MRPL42, FUT6, AC090587.2, ENSG00000236323, FOXP2, KANSL1, DMD, FBXL19, ENSG00000279450, LOC124902629, POLRMT, CBX7, CDKL1, ENSG00000233730, MRPS31, BEX1, PPP2R5C,
CREBBP, UPF1, RREB1, AL162582.1, SKI, HAPSTR1, ENSG00000260282, STAT3, SLC25A23, NAA20, MIR4432HG, GLMP, RER1, AC026585.1, QPCT, CD2BP2, RAB14, PIK3CD-AS2, POLR1H, TPCN2, CNOT12, AL355001.2, ENSG00000279766, RNF169, AC100810.3,
SPACA9, AC234917.1, SIDT2, AC096711.2, KCNMB4, SLC66A3, RCC1L, ZNF470, ENSG00000232554, ENSG00000233780, ENSG00000250921, GRIFIN, LINC01762, CHST2, RPL21P122, ENSG00000204121, VCAM1, FAM86DP, KCNQ1OT1, ENSG00000235991, RBM22P7, PHLDA2, SDHA, MMD, DNAJB6,
RNU6-307P, RAB38, LOC100420532, RN7SL499P, HNF1A-AS1, AC005757.1, DSG2, TSKS, MSANTD2, RPL12P8, UQCC1, TBC1D31, AC100797.1, TTLL11, ENSG00000269145, MRFAP1L1, MIR4425, PPP1R26, MSGN1, FMO5, NANOS2, LINC02868, TCL1A, ENSG00000230155, URGCP,
LINC02909, FGGY, SP100, AVEN, ENSG00000283189, ENSG00000267280, SLC38A2, Z99943.1, MRAP-AS1, PELP1, TUBA8, NOL10, CTF1, AC105275.1, ENSG00000224067, SPINK2, HES2, HECW1, DCBLD1, NFASC, ENSG00000228404, RNU6-7, NYAP1, AC254633.1, TICRR,
PACS1, TMEM256, MIR9-1, ZFP91, MID2, AC018926.2, LRRC51, KMO, AL645608.7, HDDC3, BMAL1, SNORA24, ZNF503-AS1, JSRP1, AL117379.1, CYB561D2, TMEM232, PPM1H, LINC01011, AC009950.1, NDRG2, UBA7, GRIP1, PSMD12, ZNF700,
PDE3A, SHD, C16orf86, AP001922.6, PTPN21, PHACTR3, MCCC1, ASTILCS, MASP1, SEMA3F-AS1, TACC1, TRAPPC13, TAF1A, ACTG1P25, ENSG00000256100, ATXN7L2, RILPL1, PRCP, HLA-B, RND1, C9orf50, IGHV3-29, IDO1, PRPF18, ZBP1,
VASH1, UCHL5, FOXJ3, GALNT18, CSPG5, ARF4, ENSG00000166848, VANGL1, ZFP28, FGF1, FBXO30, SLC4A1AP, TMEM271, ITGB3, OFD1, HOXA9, SURF2, ENSG00000231840, ZNF292, SDC4, DDN, LRRC28, HSCB, SNORD99, ANO4,
LINC01978, MIR4437, HS1BP3-IT1, ADRA1A, AC025031.4, UHRF1, PCNX4, ENSG00000279306, PCGF2, LRRC14, CENPQ, MAP3K3, TRAM2, LPCAT3, NCLN, CLPP, ENSG00000277502, MIR7854, SNORA59A, FAM81A, LINC01547, S100A6, LZTFL1, COL19A1, TNS3,
PPP1R14A, CEP41, LST1, RNU1-38P, SMG1, FGB, NEFH, RNU6-784P, RGL1, ENSG00000255439, ENSG00000251357, CEACAMP10, PALS2, ABHD18, MAP1B, BMX, PATJ, ENSG00000259899, ELN-AS1, ENSG00000256073, MDC1, ETS1, AC074011.1, Z93930.3, GRIP2,
MIR17HG, ZNF512B, ELL2, UPF3A, ENSG00000226900, PAQR4, LOC101929305, CSPP1, MIR598, PFDN4, ENSG00000227543, ENSG00000264834, LOC105377155, MRPL43, CISH, ZNF132, ENSG00000229294, NPM3, TEN1, WDR76, STMP1, PEX10, AC114488.3, ANGEL1, ROGDI,
RGS9BP, XYLT2, B4GALT1-AS1, BPIFA2, NEUROD4, SH3TC2-DT, GMPPA, PRPH, RAB6B, HLA-E, STON2, AC118755.2, LOC105374041, RAB2A, AC011468.5, LOC124904668, OR7E47P, ENSG00000254314, TIGD4, ZNF737, COA6-AS1, A2ML1, SLC30A3, MAP3K7, PPIL3,
BRINP1, LGALS3BP, ISY1-RAB43, MIR6882, SNRNP48, UGT2B11, ZFAND2A, AC095057.2, ZNF711, RNVU1-7, SEPSECS, ENSG00000228737, RASA3, GHDC, PTPN9, ENSG00000222515, DNAJB5-DT, LINC01252, RAX2, DYNC1LI2-DT, AC092720.1, PPP1R15B, VIRMA, EPHA5, ZNF256,
STRIP2, LIPC, FAM50A, CHST13, MBLAC1, TRERF1, SDHAP3, SLC39A6, RITA1, LIME1, USP36, EEF2K, DUSP1, ENSG00000151327, SAP30, INSR, CCDC28A, CYP4F3, APH1A, PAPOLA, JMY, MIS18A, LOC124900414, LINC01772, MIR3913-1,
NANS, HLA-A, AC008608.2, ENSG00000239523, RUBCNL, DIPK2A, TSPAN14, DRAM1, HRH3, FOXL2, DCTN1, PDCL3, BBLN, UQCRH, C1orf54, SELENOI, DRC5, REPS1, PTP4A1, FAM219B, PDCD2, UGT2B7, TMEM86A, ENSG00000283332, LINC01572,
ENSG00000253512, AC008083.3, L3MBTL3, RPLP1, RNF44, PNRC2, ENSG00000271949, TUBGCP6, ENSG00000255339, RALBP1, LRRC25, TEX14, RAB2B, LMX1B-DT, ENSG00000234279, GFRA3, KCNAB1-AS1, HLA-DQB1, MRPL24, TJP3, RPS8, ADH1C, RHOT1, ERH, TAF1,
TTK, MYH15, ENSG00000214900, NAA10, GPR19, RNU4ATAC, SETD3, CDKN2D, ZNF33B, DLL1, DPAGT1, LMBR1, NAB2, ENSG00000260404, DAPK3, LINC01748, TTC21A, PTPRU, SNORD58B, ENSG00000253582, SLC71A2, IL21R, MIR4729, ZNF816, RPS27AP4,
MYD88, SOCS4, AC009961.1, ENSG00000258653, E2F1, RECQL4, APOA5, RASA1, NR2C2AP, UBTD2, RNA5SP324, ENSG00000105793, ENSG00000253242, BRI3P2, PDCD4, LINC01888, ENSG00000188707, TIMM50, DNAJC14, TMPRSS7, IL2RB, TCEAL9, ATF2, PVT1, ZNF613,
SNORD54, SNORA80D, HNRNPU, ZNF10, QRICH2, FEN1, GLIDR, KCNJ18, VRK2, TCAM1P, AC074194.1, OTOR, TREX1, RNU6-725P, SLC5A9, RDH5, BEND3, PRPS1, AC007563.2, STAG3L1, ABAT, ATMIN, CCDC188, KHDC1-AS1, EXOSC10,
ENSG00000230212, SCRN3, RN7SL383P, TSHZ1, KCTD12, KCNIP3, SCAP, CAMTA1, BRINP3, PUS1, LINC01402, RAET1L, RPL37P19, SDHAF2, RNASEH2B, BAHD1, PUSL1, ENSG00000283269, H2BC12, GPR12, GAPLINC, HOXC11, ENSG00000254553, RTL5, FAM228A,
DBIL5P, SMPD3, CEP83-DT, DSCR9, MEF2C-AS1, LOC124905134, EML3, MIR378A, C1orf74, ATP5MFP1, HIRIP3, ADAM17, HSPA5, RPS17P5, PIGQ, ZFYVE26, ENSG00000270344, GARS1, AC007491.1, ATP8A1, SUPT6H, ENSG00000267432, RUSC2, LOC105370532, ZNF790-AS1,
AL450468.2, RBMX2, CES5A, ENSG00000237499, AC136475.5, MIR1289-1, ODF2L, SNURF, KLC2, CWF19L1, MARCOL, MIDEAS, SCAND1, BAG3, EXD3, LOC101927825, ENSG00000257649, ZCWPW2, FDX1, SUCLA2, TMEM151A, SLAMF9, DDB2, RORC, CRIP1,
GLIPR1L2, FASTKD2, MVD, EYS, SNRPD1, VXN, STX16, SSPN-AS1, DNASE1, ENSG00000280311, RGL3, ENSG00000258620, ENSG00000276609, AC007950.2, TIMP2, TSEN54, LOC100996660, DNMT3B, EMBP1, STEAP3, PPP1R15A, ASXL2, C1QL4, C3orf86P, ENSG00000248668,
PITX1, CEMIP, AL008635.1, STARD10, HNF4A-AS1, ROCK1P1, H4C1, UBR5, CRY1, AL136376.1, ARFGAP1, RNF212, RSL24D1, HIKESHIP2, PRSS8, ZNF252P, RN7SKP192, CPEB3, HEXIM2-AS2, RN7SL688P, GTF2A2, RNPS1, SIPA1L3, ZNF148, CALML3,
ASIC4, EMILIN1, MIER1, TMC5-AS1, BANF1, ENSG00000259217, RNU1-1, ACKR5, NME6, TBC1D14, HPS4, WDTC1, SLBP, GKAP1, ENSG00000266955, RPL7AP54, PI4K2B, LINC02950, NEDD9, NCAN, ENSG00000230310, VAV3, COQ8A, FBP2, JTB-DT,
DZANK1, UPK1B, RNA5SP155, ACSF3, PRECSIT, AP3B2, OPA1, ENSG00000224906, PLEKHG5, NUMBL, ENSG00000229782, ENSG00000258465, ZNF490, ELANE, AL161729.1, ENSG00000219891, KAT2A, MAP1A, MAP4K1, AGL, TMOD3, AP003555.1, AHCYP7, WIPI2, LYST,
ENSG00000267561, IQGAP3, GRIN3A, DDX42, ENSG00000213033, ANXA13, IGFBP5, SLC9A3-OT1, IRX6, NMBR, ENSG00000230690, RFC4, METTL27, ENSG00000276427, RGS5, ENSG00000260851, ENSG00000228118, SNORD2, MESD, HARBI1, DPYSL5, MAEL, ESAM, ARID4A, GLE1,
LINC02658, AC138393.3, LINC02608, REV3L, DEFA6, KLRC2, PPIEL, ZFP14, ZNF730, FER1L6-AS2, AMZ1, CAPN9, SUZ12, CCDC32, RWDD1, ZNF876P, RGS22, ANKRD34A, PEBP4, CHIT1, MORC3, AL441943.2, PRDX3, CETN3, ITLN1,
METTL3, CHUK, AL049780.2, NT5C2, SLC24A1, EDN1, RPL37P14, LRP5, MFSD2A, ENSG00000257906, AC007780.1, NIPA2, ENSG00000004866, KLHL28, TMEM223, KCTD3, U95743.1, SEC24D, DDX54, ENSG00000267456, USP7, AUH, DRC4, NALF2, NUDT8,
GAB3, LINC01664, LINC02547, TBC1D25, SNX12, GANAB, ENSG00000237746, SLC26A7, SKA2, AC008060.4, LOC101928093, PTCD2, ENSG00000279132, ADPRS, SNHG17, SORL1, AL109811.4, PPP2CB, PPFIA4, LHFPL5, ODAM, C6orf89, FURIN, SYT9-AS1, AKAP12,
HTT-AS, RAC1, AC114814.1, ENSG00000180385, MMP28, ENSG00000253680, ENSG00000263709, SDK2, RN7SL683P, CTHRC1, EPHB3, PABPC4, GM2A, TMED8, RPL9P24, ENSG00000224144, ENSG00000283023, LINC01750, MOGAT1, MLH3, PIGP, CHMP6, ENSG00000228044, ENSG00000259002, PTBP1,
XRN1, CD79A, PDGFA, ENSG00000227438, HLCS, RPL23AP78, EPB41L2, STAT2, IPO5, FGD6, OR7E10P, NUDT22, ENSG00000249333, FOXI3, TXLNB, RPS27AP19, CD19, OR7E23P, AC090696.1, VCF2, AC078850.2, LOC124903074, AL162171.1, MIR3659HG, TTC3,
ENSG00000259003, HMGN2, SENP2, STK11IP, SNORD15B, ZNF408, EXT2, NDUFA6, CHIA, ZBTB48, TYMP, CLCN4, SELENOH, SSC5D, ERLIN2, ENSG00000225506, LOC100419641, IGDCC3, PHF13, AL358613.2, MDH2, AC087521.1, CEP78, ENSG00000280233, BCAP29,
PNKP, ENSG00000271220, RNA5SP283, RN7SL771P, ABCA4, ENSG00000258569, INO80B-WBP1, NOMO1, H2AC11, H2AC16, AC009065.7, ATP5F1D, LAS1L, CYMP, AL135902.2, ENSG00000215900, COLCA1, MIF4GD-DT, ZNF496, RNU6-1187P, ENSG00000238290, MCFD2, AC007998.4, TRAIP, RNF223,
MIR124-2, RPS10, AUP1, ZNF324, SRSF3, FTCD, CREB3L1, ANO8, TRD-AS1, ITPR1, MIR3680-1, ZNF516, SPMIP2, SNORD15A, IPO7, SDF2, GFPT1, CYP4F2, AL353708.3, LINC02684, KIF26B-AS1, HSPA1B, DCAF11, VPS26B, ZNF48,
SNX15, ENSG00000213025, BLOC1S5-TXNDC5, NBPF1, MIR378H, BLTP3B-DT, LINC02289, DUSP3, ENSG00000223353, AFG1L, ZBTB43, SOSTDC1, SPRY4, AC074099.1, TESK1, DDX43, ASAH2B, RBX1, COL12A1, WASHC3, NSUN4, PARN, ZC3H12D, ATP2A3, NCBP3,
OSBPL9P3, PROSER2-AS1, PPP1R9B, AC004471.2, PRELP, LAMP2, ST3GAL2, PXYLP1, OR51A2, NAGS, NT5DC4, ANKRD9, PINCR, UBL5, RPS13, ENSG00000215493, MIR616, CLPTM1L, SPATA41, RABGEF1, H2BC20P, SCRT1, STAB1, RPL12P7, PACS2,
TMEM272, ENSG00000244036, KLK13, RNU6-789P, DARS2, ENSG00000260764, CAMK2N1, TOM1L1, NECTIN4, ITGA3, FAXC, C3AR1, DPM3, ENSG00000171570, ENSG00000281938, NPHP3-ACAD11, MYNN, SH3BP5-AS1, IGLV6-57, NCBP2AS2, LOC107984010, GNL3L, ENSG00000227406, C1QTNF5, RNU7-115P,
IMPA1, RPS18P10, COX19, ENSG00000270316, DPF3, AL139286.2, ZNF397, NAP1L1, ENSG00000270299, TUBB4B, ENSG00000229647, SLA, ERC1, ASF1A, TMPRSS11F, PRP4K, ZNF207, SCAI, GDNF, GUSBP11, TIMM22, EIF2B3, HGS, AP003119.1, CEP170B,
MIR3945HG, LINC00885, BORCS8, CFAP58, PPP1R35, FAM161B, PRMT3, EYA1, MPLKIP, ENSG00000226810, HCN2, MALL, GTF2IRD2B, AL512506.1, NIPAL2, CENPI, SUCLG2, BCL2L14, TXNDC9, ALDH3B2, ENSG00000221042, ENSG00000250387, PCBP1-AS1, ZNF566, AC239800.2,
NDUFAF7, RDH10, MBD3, RPL23A, ATP13A3, SLC38A4-AS1, SHC4, EVA1B, PODXL, RANBP3-DT, LOC105369908, SOBP, ENSG00000269119, FAM133GP, SMIM26, RPS18P7, PPARG, SNHG7, ALS2, FAM86EP, RPS28, ACTN1, ENSG00000213707, PNMA3, ZNF77,
UGT3A1, RFNG, COPS2, FDPS, ITPKA, KCNIP2-AS1, TBXAS1, EPAS1, ENSG00000253666, ACE, RPGR, NEO1, ZSCAN16, ENSG00000267125, CDKN2AIP, MEGF6, PCDHGB6, GPD1L, CYYR1, SEPTIN7P2, NXT1, NUDT2, MTND5P33, ENSG00000268379, ENSG00000223734,
CFP, RPL37A-DT, MIR4515, CIB2, GTF2IP4, WDR73, ENSG00000259522, ENSG00000244313, GPR141, CCDC12, MID1IP1, ENSG00000283563, DMWD, RAB40B, MALRD1, RBM45, MRPL38, CDK2AP2, ZMYND12, ZNF181, HOXB-AS4, HDAC11-AS1, ENSG00000251433, MSI2, TSPYL1,
EMP2, AL136309.4, SMIM45, TOM1, ENSG00000223725, ALG14, AC106028.5, CXCL6, TMEM14B, MYADM, TMBIM1, AL023581.2, ENSG00000233438, LINC01647, ARMCX6, THADA, GCNT1, ENSG00000236325, TMPOP2, BIN3, MIR3190, CT70, SLC35E4, AC022079.2, SLC51A,
DYNLT4, LINC02243, MIR373, CAB39, ENSG00000259687, AC079949.1, CFAP263, CD22, SNRPA, SPSB1, CD300A, AC008035.1, AKAP17A, HMG20A, SLC25A11, GHR, TCF24, ATP9B, PRELID3A, ATG9A, PMF1, TAX1BP1, MICF, ISL1-DT, PFKFB3,
PREP, NFIL3, ENSG00000225979, KRT18, ENSG00000224032, IVL, PDE4D-AS1, ATXN7L3B, ENSG00000258677, AKAP9, RBM11P1, TGDS, NCBP2L, ENSG00000269181, MICOS13, FAM117B, ENSG00000272172, HMMR, NCOA4, TRAJ7, SMIM30, IMPG1, SMIM10L1, RING1, TLR10,
MSTO1, PAPSS1, SLC39A7, CRYBA1, DICER1-AS1, HSPE1, SPATS2, LOC101930100, ENSG00000225813, LOC124900364, SLC38A3, PARD6A, ZDHHC5, AC074212.1, ENSG00000276991, AC111149.2, LINC01686, METTL26, CYB561D1, MRPL2, ABCF1, GLRX2, MRPL52, WDR44, SSUH2,
SNHG19, CBFA2T3, NPTX1, IK, UGP2, AK8, ENSG00000277511, TIGD3, ENSG00000235062, IGSF3, MSL3P1, NUP98, RN7SKP157, HOMER3, HS2ST1, DRC11, ENSG00000267383, TFIP11, CORO6, FER1L6-AS1, ZNF483, FAM216A, AC120498.9, AC096649.1, CARD6,
SETD9, LAMTOR1, TRCR1, ENSG00000261448, NOC3L, RNF139, PLSCR2, SGIP1, F13A1, SMOC1, AC068473.5, RABEP1, ENSG00000257998, MYBL1, CCDC88A, ABTB3, TPGS2, ZNF543, CD83, DUSP10, FBXO46, MIR548AU, ENSG00000223039, FUCA2, ENSG00000254067,
AC019209.3, LOC100422622, ENSG00000241416, AC011481.1, ENSG00000255507, RNF24, ZNF667, LOC100631243, BRINP3-DT, TAFA5, LOC105377261, AC009119.2, NMT2, KATNIP, TTC34, BEST3, LOC101927608, GCLM, DLX1, MOSMO, TBC1D15, DIP2C-AS1, KLHL22, RN7SL774P, ENSG00000263551,
ENSG00000213144, ENSG00000187812, ENSG00000233482, AC104794.3, HDDC2, MIR4525, TRPM8, DYRK1B, ENSG00000261002, CSK, CYP2D8P, AC243960.1, UQCRQ, WASHC5, UBE2E3, CRYGEP, FOCAD, SOX17, ENSG00000228043, FBXW2, TMEM108, FEZF1, RPL7P25, SLC35B1, ADAT2,
INS-IGF2, NTF4, ENSG00000261437, NRAV, ZFP1, USP33, AC115618.1, PRSS33, FCGR2A, ENSG00000266086, CCNJ, SCPEP1, HS1BP3, ABCA15P, RFFL, MMP24OS, ENSG00000279069, DAB2, STEAP2-AS1, ZNF532, AP003068.1, DOCK7, CLIC3, ENSG00000256969, ITPK1,
FAM131B, LOC107984851, LOC105373346, SOAT1, ENSG00000241990, KRABD2, MIP, CCDC77, IL9RP4, GSS, SLC35H1, MRPL51, ACADS, RAX, CDC42EP2, CCR9, NOAZFP, ENSG00000255444, CRTC3-AS1, SNUPN, NUP210L, SYT1, RASA2, ENSG00000261348, AC004241.4,
FIGNL1, AVL9, OR7E7P, EZR-AS1, RNA5S17, SEC24B, NDUFV2-AS1, OVAAL, CLEC17A, ENSG00000204060, TARDBP, ENSG00000234690, TLE4, ENSG00000279637, YOD1, CBR1, ENSG00000233058, LEP, MMP10, ENSG00000253180, NTN3, TRPC4AP, LINC03050, ENSG00000236473, ENSG00000260521,
ENSG00000250634, NUDT9, BARHL1, TMEM47, FIS1, RPPH1, MIR6833, PTPN4, MED23, STPG3, ENSG00000228055, CYBC1, RUBCN, MT-ND6, INSL5, SYT6, ALPL, LPXN, COL1A1, AC073842.1, ENSG00000281566, ENSG00000251015, VWA8, CSNK1D, EIF5,
MTCP1, BET1L, AC020980.1, FLT3, AL592431.2, EARS2, NIFK-AS1, ARL11, RAPGEF4, BIRC6, GPX7, AL356414.1, ENSG00000240790, ACTP1, HABP4, CHRNA6, XYLT1, PINLYP, TRAJ50, EIF4EBP2, AP000892.1, RBM7, ZRANB3, ZFP36, ENSG00000227934,
UMPS, NCOA6, YBX3, ENSG00000224834, MRM1, PILRA, PYCARD, RBBP7, ENSG00000231801, WDR86-AS1, ACAA2, KHDC4, POLR2H, TRMT10B, ENSG00000276426, GABRG1, UBR2, AC021188.1, PIK3R3, AIP, ZNF474, TERB2, NUP93, TTYH2, ENSG00000249738,
ENSG00000279691, VPS13A-AS1, LINC01988, ENSG00000253396, EIF1B, RNF217, MYOF, TMEM131, SMO, SALL3, PRKACA, GOLGA3, TRAV8-2, IRAK3, POLR3D, ZMYND8, AC091685.1, UVSSA, LINC00958, RNU6-180P, POGK, LLGL2, TRAF6, LOC124906892, PSCA,
KDELR2, DNAJC9, MT-TS1, TIMM29, RNF220, ENSG00000258924, IL6R, DSCC1, PEX5L, RABGAP1L-DT, ENSG00000271853, ACER2, ENSG00000268230, SELENOP, DOK6, FZD4-DT, LINC02815, NUP58, ENSG00000283472, C1orf35, MIR574, ZW10, MIS18BP1, ENSG00000283064, AP000640.1,
ACTR6, S100A10, TMEM167B-DT, ARHGEF33, LOC105372244, KLF11, MUC6, ENSG00000226472, GJA1, YAP1, CTSC, TMEM39B, TUSC2, DCLRE1B, ENSG00000112541, HLA-F-AS1, PAQR5, CDC34, ENSG00000219329, OSMR, DMAC2L, ZNF540, ATAD3B, HNRNPUL1, GALNT11,
CBLB, ENSG00000253917, LINC02096, GLRX5, PI4KB, AC133919.1, DNM1, EFHD2, RN7SL269P, MED7, APLP1, MAP3K13, THAP7, RALA, AC008641.1, MUC4, COL4A2-AS1, CENPT, LYPLA1, NPR3, NEIL3, ENSG00000241456, ENSG00000251161, ENSG00000280116, ANKRA2,
TAP1, FBXO41, HHAT, CHCHD6, DSP-AS1, TUBGCP2, SPIRE2, ENSG00000257643, NAT14, PKIA, H4C8, ENSG00000283000, MTERF3, ENSG00000259404, PHTF1, ZNF17, SWT1, C5orf63, TMLHE, AL122125.1, LINC02029, FZD5, CEACAM22P, SLC35F6, FTSJ3,
SIRPA, MAP2, FLYWCH1, SLC1A3-AS1, ARPP19, CEMIP2, ENSG00000258704, FBRSL1, CRISPLD2, IMPA2, YWHAH, MYO1C, NR3C1, PLEKHM1P1, L1TD1, TOX, ZMAT5, PDXP, DHX8, DNAJB14, ABCA6, ENPP1, ITSN1, ARHGAP24, AC112907.3,
SNORD71, COPE, JDP2, ENSG00000279989, HSPBAP1, FANCI, CLCN6, AC004817.3, CCDC30, ENSG00000227038, AL121820.2, SRSF12, CRKL, ULBP2, SMIM13, TNFSF12, GCG, FRMD6, ATG9B, RBCK1, FBXO47, MECR, CLOCK, ELMOD3, ENSG00000279363,
COL4A3, AC012306.2, C6orf120, CLCN1, BCLAF1, CCSER1, TIGAR, TRAV9-2, AC003685.1, MRPL19, MMP16, ENSG00000116652, GLYR1, TET1, LTB4R2, UBR1, AC012442.2, CCDC88B, AL691403.2, NELFE, CACNA2D2, AC003070.1, PUM2, SPATA7, HMGB1P11,
CALM3, ZNF391, RNA5SP478, AP003419.3, DEPDC1B, AC008443.3, SLC68A1, CORO2B, POLD2, ZNF573, UBE2G1, ZC3H3, SUSD1, PCMT1, AP000879.2, HSPE1P27, ZBED3-AS1, AL583722.2, ZNF100, AC016257.1, ZFYVE1, ENSG00000253720, TXNDC5, KCNC3, RAPH1,
TREX2, ENSG00000247373, PLXNB3, AAMP, CNTN1, SYT17, SMARCAD1, TBL1XR1, PLCB1-IT1, RPL36A, SNORD19, KRCC1, C11orf24, LIM2, ZFAND3, MIR302A, ENSG00000273129, COQ7, HEXIM2, LOC105369306, ENSG00000276116, SIRT4, CFB, AL157392.5, AC011466.1,
ENSG00000215765, CRAT, KCNN3, ENSG00000271064, MED21, ENSG00000223716, ZNF692-DT, RANBP10, TUBB2B, ZNF468, GPR4, METTL25, CCDC167, ATF7IP2, PCLAF, SPRED1, STAU1, C8orf88, ENSG00000268186, EMG1, IKZF2, RNF181, GET1, PDE3B, RNU7-134P,
TET2, SHB, AC007834.1, ENSG00000250362, KCNJ16, RBBP5, GRIK4, LINC02870, ENSG00000260778, ITGAV, AC110011.1, CAPN14, RIT1, SNORA13, PCDHGA11, LINC02280, ALKBH6, TUBG2, RBPMS2, KIF13B, ALDOA, MCTS2, SLC25A45, GSG1, FSCN2,
PAGE5, ZNF529-AS1, HNF4A, COMMD10, ZNF316, NOP2, ATAD1, RNA5SP440, GCLC, PDLIM5, RELL1, AC004160.1, ENSG00000279656, PLD3, NRGN, PRKAA1, ENSG00000244932, ENSG00000280332, NR3C2, BHLHA15, POLR2B, PINX1, ENSG00000277112, FAH, RPS7,
AP004609.3, ENSG00000273184, DVL1, AP005432.2, MYL12-AS1, FOSL2-AS1, FRG1, RSPH9, TKT, KRTAP1-4, WFDC21P, MIR548Q, RUVBL2P1, TREML2, DHX35, NLRC4, PLIN2, ITGB2, H2BC14, RNU6-339P, C5orf47, RPS13P4, SH2B1, GPRC5C, SNHG11,
PER1, ENSG00000232202, POLH, AL596202.1, ACOT9, POLR2D, CDC42EP5, CNIH1, CHST5, HOTAIRM1, RPRD2, TMED5, DCP1B, SLC22A5, AC096745.2, KRI1, ENSG00000257681, MDK, S100A13, ENSG00000269026, ZHX3, ENSG00000265060, FAM222A-AS1, HAUS8, ACTC1,
TRO, FFAR2, KCNJ5-AS1, ENSG00000257489, ENSG00000228506, ANGEL2, STX18, ENSG00000246627, BBIP1, KRT18P5, TAF13, ENSG00000230185, PTK6, AC010336.1, KMT5B, IRX5, NABP1, AP001011.1, CAPN10-DT, SGK3, AC097381.3, SP2, ALAS1, PALM3, ETV7,
SLC35B4, ENSG00000275550, OTULIN, ZXDC, ROBO4, MPP1, PROC, SNX13, AC093152.1, ENSG00000250049, ZBED8, ENSG00000217612, TRAPPC2, TCEAL3, CORO7, WASF3, ENSG00000246982, MIR3158-1, AC138761.1, RPL34P23, DNAH12, ENSG00000224411, LOC124900449, ZGRF1, LATS1,
ACSF2, FLT4, NTAQ1, ENSG00000151611, ENSG00000217801, EWSR1, ENSG00000276418, EAF1, THAP9, ENSG00000249669, FMN1, ENSG00000283366, AC100835.1, ARHGAP11A, ENSG00000272662, ENSG00000257512, GPX8, RN7SL284P, AC145285.3, ENSG00000158747, PWWP2A, FBXO11, ENSG00000230832, MAJIN, TIMM23B,
ABCB10, PYCR1, MIR4253, AC093752.2, MAOA, COG1, CMC1, YWHAG, MT-ATP6, KIAA0513, 7SK, ENSG00000212994, CGREF1, HMCES, EPN1, MACIR, LOC100419859, PUS7L, USP32, FGFBP3, OTUD5, NAXD, PLAAT4, Z93241.1, B4GALNT3,
AC124319.2, MAPK13, ENSG00000229519, HP, LCDR, FAM187B, CLDN12, ENSG00000231770, IPO9, FCER2, FCHSD2, KRT19P2, ANKRD23, AC011455.1, DNAJC17, IFITM1, ENSG00000230337, CELF6, TCF7, MIR6799, DPPA5P2, FUT1, VRK1, NEURL1B, SQLE,
CA5B, FEM1A, TMEM25, KIF3B, LOC124900268, ATR, AL161937.1, FAM47E, TMEM97, FLNB, MINCR, LTAP1, RNVU1-1, CEP44, PMEPA1, CRK, ENSG00000225745, CUL4B, IRF1, RNU7-160P, TBC1D32, SCG5, ASH2L, AC084082.1, PCDHB9,
ENSG00000226803, ENSG00000266933, AC087752.3, AP3B1, AC005972.1, ZNF783, AP002893.1, NSMCE1-DT, MAZ, ARHGAP5, RNA5SP368, TIPARP, MYOM2, CDIP1, ENSG00000249141, APOA4, ITPR1-DT, P2RY10, ENSG00000235035, ENSG00000230530, TOMM40L, TCIRG1, AC015908.4, SOD3, MRTFA,
LOC105371430, CCDC92B, STON1, ENSG00000182057, AC069213.1, NCOA2, LINC01322, THNSL2, COQ10B, CPVL, CD37, C3orf38, AC009088.3, ENSG00000254270, XRCC5, CFL1, DACH1, ZNF133, AC096677.2, CHST10, ENSG00000271741, MRPS31P5, ITPA, AC114730.1, SH3YL1
